Relations of Homo sapiens CCDC28A in curated interaction databases, through Pathway Commons

CCDC28A interacts with BLTP1 (BioGRID) [PMID 33961781]; C1orf43 (BioGRID) [PMID 33961781]; CDC25A (BioGRID) [PMID 27432908]; CDC25B (BioGRID) [PMID 27432908]; CDC42 (BioGRID) [PMID 31871319]; DYNLL1 (BioGRID) [PMID 32296183]; ELAVL1 (BioGRID) [PMID 19322201]; EYA2 (BioGRID) [PMID 27432908]; EYA3 (BioGRID) [PMID 27432908]; FBXO2 (BioGRID) [PMID 33961781]; ICA1 (IntAct/BioGRID) [PMID 25416956]; IGFBP6 (BioGRID) [PMID 32296183]; IL17F (BioGRID) [PMID 33961781]; KIFC3 (IntAct/BioGRID) [PMID 25416956]; KRTAP9-2 (IntAct/BioGRID) [PMID 25416956]; MYOG (IntAct/BioGRID) [PMID 25416956, 31515488, 32296183]; NFKBIB (IntAct) [PMID 14743216]; PTPDC1 (BioGRID) [PMID 27432908]; RHOA (BioGRID) [PMID 31871319]; RHOB (BioGRID) [PMID 31871319]; RHOD (BioGRID) [PMID 31871319]; RHOG (BioGRID) [PMID 31871319]; RHOH (BioGRID) [PMID 31871319]; S100A2 (BioGRID) [PMID 33961781]; S100A4 (BioGRID) [PMID 33961781].
CCDC28A interacts with SRPK2 (IntAct/BioGRID) [PMID 23602568]; TRIM54 (IntAct/BioGRID) [PMID 25416956]; USHBP1 (BioGRID) [PMID 32296183]; XPO1 (BioGRID) [PMID 26673895]; ZRANB1 (BioGRID) [PMID 35944360].